Organism: Homo sapiens
Source: PathWhiz, Enrichment Map gene sets

Genes (5):
ELOVL4 ELOVL5 FADS1 FADS2 PLA2G4B

Pathway: Alpha Linolenic Acid and Linoleic Acid Metabolism
Identifier: PW000006
